PMC2920202__F2
Homo sapiens, Harmonizome dataset PFOCR Pathway Figure Associations 2023

Spatial-temporal signals determine the fate of activated CD8+ T cells (Pathway Figure Optical Character Recognition, )

Study: PMC2920202
Link: https://pfocr.wikipathways.org/figures/PMC2920202__F2.html
Set type: pathway

Genes (10):
- BCL6 (BCL6 transcription repressor)
- CD2 (CD2 molecule)
- CD27 (CD27 molecule)
- CD4 (CD4 molecule)
- CD40 (CD40 molecule)
- CD70 (CD70 molecule)
- CTLA4 (cytotoxic T-lymphocyte associated protein 4)
- EOMES (eomesodermin)
- ID2 (inhibitor of DNA binding 2)
- IL15 (interleukin 15)
